Organism: Homo sapiens
Source: DisGeNET, curated associations
Class: Cell or Molecular Dysfunction

Associated genes (4):
- UBE4B (ubiquitination factor E4B): score 0.30; CTD; 1 papers
- SIRT1 (sirtuin 1): score 0.30; CTD; 1 papers
- CCAR2 (cell cycle and apoptosis regulator 2): score 0.30; CTD; 1 papers
- NMNAT1 (nicotinamide nucleotide adenylyltransferase 1): score 0.30; CTD; 1 papers

Disease: Wallerian Degeneration
UMLS: C0043020
